microRNA set: GO0004563 beta n acetylhexosaminidase activity
Species: Mus musculus
Database: miEAA, miRWalk GO mature

microRNAs (4):
- mmu-miR-9-5p
- mmu-miR-124-3p
- mmu-miR-451a
- mmu-miR-340-5p
